Set: HGF
Species: Homo sapiens
Database: Harmonizome dataset Guide to Pharmacology Protein Ligands of Receptors
Description: hepatocyte growth factor (hepapoietin A; scatter factor). Hepatocyte growth factor regulates cell growth, cell motility, and morphogenesis by activating a tyrosine kinase signaling cascade after binding to the proto-oncogenic c-Met receptor. Hepatocyte growth factor is secreted by mesenchymal cells and acts as a multi-functional cytokine on cells of mainly epithelial origin. Its ability to stimulate mitogenesis, cell motility, and matrix invasion gives it a central role in angiogenesis, tumorogenesis, and tissue regeneration. It is secreted as a single inactive polypeptide and is cleaved by serine proteases into a 69-kDa alpha-chain and 34-kDa beta-chain. A disulfide bond between the alpha and beta chains produces the active, heterodimeric molecule. The protein belongs to the plasminogen subfamily of S1 peptidases but has no detectable protease activity. Alternative splicing of this gene produces multiple transcript variants encoding different isoforms. [provided by RefSeq, Jul 2008] (NCBI Entrez Gene Database, 3082)
Link: http://www.guidetopharmacology.org/GRAC/LigandDisplayForward?ligandId=3082
Set type: ligand (protein)
Association: receptor-ligand (protein) associations by expert curation
Measurement: association by literature curation

Genes (1):
MET
